very long-chain fatty acid metabolic process
Rattus norvegicus, Gene Ontology annotations

The chemical reactions and pathways involving a very long-chain fatty acid. A very long-chain fatty acid has an aliphatic tail containing more than 22 carbons.

Identifier: GO:0000038
Synonyms: very long chain fatty acid metabolic process; very-long-chain fatty acid metabolic process; very-long-chain fatty acid metabolism
Parent terms: is a fatty acid metabolic process
Child terms with annotated genes: very long-chain fatty acid catabolic process (5); very long-chain fatty acid biosynthetic process (14)
Aspect: biological process
Evidence codes: IBA biological aspect of ancestor; IDA direct assay; IEA electronic annotation; IMP mutant phenotype; ISO sequence orthology; ISS sequence or structural similarity

Genes annotated directly (12):
- Abcd1 (ATP binding cassette subfamily D member 1): involved in, ISS; ISO
- Abcd2 (ATP binding cassette subfamily D member 2): involved in, IMP PMID:21209459; ISS; IEA; ISO
- Abcd3 (ATP binding cassette subfamily D member 3): involved in, IEA; ISO
- Acaa1a (acetyl-CoA acyltransferase 1A): involved in, ISO
- Acot1 (acyl-CoA thioesterase 1): involved in, IBA; ISO
- Acot2 (acyl-CoA thioesterase 2): involved in, IBA; ISO
- Acot5 (acyl-CoA thioesterase 5): involved in, ISO
- Acox2 (acyl-CoA oxidase 2): involved in, IBA
- Acsbg1 (acyl-CoA synthetase bubblegum family member 1): involved in, ISS; ISO
- Acsl1 (acyl-CoA synthetase long-chain family member 1): involved in, IDA PMID:8978480; IBA
- Acsl6 (acyl-CoA synthetase long-chain family member 6): involved in, IBA
- Slc27a5 (solute carrier family 27 member 5): involved in, IEA; ISO

Genes annotated directly: acts upstream of or within, ISO (5):
- Elovl2 (ELOVL fatty acid elongase 2)
- Hsd17b4 (hydroxysteroid (17-beta) dehydrogenase 4)
- Pex5 (peroxisomal biogenesis factor 5)
- Slc27a2 (solute carrier family 27 member 2)
- Slc27a4 (solute carrier family 27 member 4)

Genes annotated directly: involved in, IBA; IEA; ISO (4):
- Acot3 (acyl-CoA thioesterase 3)
- Acot4 (acyl-CoA thioesterase 4)
- Acox1 (acyl-CoA oxidase 1)
- Pex2 (peroxisomal biogenesis factor 2)

Further genes annotated to more specific terms (13):
- Elovl1 (ELOVL fatty acid elongase 1)
- Elovl3 (ELOVL fatty acid elongase 3)
- Elovl4 (ELOVL fatty acid elongase 4)
- Elovl5 (ELOVL fatty acid elongase 5)
- Elovl6 (ELOVL fatty acid elongase 6)
- Elovl7 (ELOVL fatty acid elongase 7)
- Fads2 (fatty acid desaturase 2)
- Hacd1 (3-hydroxyacyl-CoA dehydratase 1)
- Hacd2 (3-hydroxyacyl-CoA dehydratase 2)
- Hacd3 (3-hydroxyacyl-CoA dehydratase 3)
- Hacd4 (3-hydroxyacyl-CoA dehydratase 4)
- Tecr (trans-2,3-enoyl-CoA reductase)
- Tecrl (trans-2,3-enoyl-CoA reductase-like)
